Set: PMC5012864-elife-16220-supp2.xlsx-Up Dn 2 shRNAs-Up 3
Species: Homo sapiens
Database: Enrichr library Rummagene signatures
Study: PMC5012864
Set type: gene sets mined from supplementary tables of open-access papers
Resource: https://rummagene.com/

Labelled up (23):
- PI4K2B (phosphatidylinositol 4-kinase type 2 beta)
- BMP2K (BMP2 inducible kinase)
- PIP4K2C (phosphatidylinositol-5-phosphate 4-kinase type 2 gamma)
- PIK3R4 (phosphoinositide-3-kinase regulatory subunit 4)
- GSK3A (glycogen synthase kinase 3 alpha)
- PRKDC (protein kinase, DNA-activated, catalytic subunit)
- YES1 (YES proto-oncogene 1, Src family tyrosine kinase)
- GUCY2F (guanylate cyclase 2F, retinal)
- PI4K2A (phosphatidylinositol 4-kinase type 2 alpha)
- JAK1 (Janus kinase 1)
- FPGT-TNNI3K (FPGT-TNNI3K readthrough)
- MTOR (mechanistic target of rapamycin kinase)
- TNNI3K (TNNI3 interacting kinase)
- DSTYK (dual serine/threonine and tyrosine protein kinase)
- STRADB (STE20 related adaptor beta)
- CDK1 (cyclin dependent kinase 1)
- EPHA7 (EPH receptor A7)
- RPS6KA5 (ribosomal protein S6 kinase A5)
- HIPK4 (homeodomain interacting protein kinase 4)
- IRAK1 (interleukin 1 receptor associated kinase 1)
- BRD2 (bromodomain containing 2)
- MAP4K3 (mitogen-activated protein kinase kinase kinase kinase 3)
- TYK2 (tyrosine kinase 2)
